Organism: Candida albicans SC5314
Source: Gene Ontology annotations
Aspect: molecular function
Evidence codes: IBA biological aspect of ancestor

Genes annotated directly (2):
- RAM1: contributes to, IBA
- RAM2: contributes to, IBA

GO term: protein farnesyltransferase activity
Catalysis of the reaction: L-cysteinyl-[protein] + (2E,6E)-farnesyl diphosphate = S-(2E,6E)-farnesyl-L-cysteinyl-[protein] + diphosphate.
Identifier: GO:0004660
Synonyms: protein-cysteine farnesyltransferase activity
Parent terms: is a protein prenyltransferase activity
